macrophage differentiation (GO:0030225)
Rattus norvegicus, miEAA, GO Annotations indirect mature

microRNAs (11):
rno-miR-200a-3p, rno-miR-203a-3p, rno-miR-34a-5p, rno-miR-150-5p, rno-miR-29b-3p, rno-miR-29a-3p, rno-miR-182, rno-miR-93-5p, rno-miR-9a-5p, rno-miR-140-5p, rno-miR-138-5p
